Organism: Mus musculus
Source: Gene Ontology annotations
Aspect: biological process
Evidence codes: IBA biological aspect of ancestor; IEA electronic annotation; ISO sequence orthology; ISS sequence or structural similarity

Genes annotated directly (4):
- Dscc1: involved in, ISS; IBA; IEA; ISO
- Mau2: involved in, ISS; IBA; ISO
- Nipbl (NIPBL cohesin loading factor): involved in, ISS; IEA; ISO
- Rb1 (RB transcriptional corepressor 1): involved in, IEA; ISO

GO term: maintenance of mitotic sister chromatid cohesion
The process in which the association between sister chromatids of a replicated chromosome is maintained as chromosomes condense, attach to the spindle in a bipolar orientation, and congress to the metaphase plate during a mitotic cell cycle.
Identifier: GO:0034088
Parent terms: is a maintenance of sister chromatid cohesion; part of mitotic sister chromatid cohesion
